Gene set: body mass index
Species: Homo sapiens
Database: Enrichr library OMIM Expanded
Set type: genes associated with a disease
Resource: http://www.omim.org/downloads

Genes (84):
ADCY1, ADCY2, ADCY5, ADORA2A, ADRB2, AHR, AIP, AKAP13, APC, ARHGEF4, ARNT, AXIN2, BMIQ13, BMIQ2, BMIQ3, BMIQ5, BMIQ6, BUB1, CAV1, CAV3, CCND1, CDK1, CDX2, CEBPA, CGA,
CREB1, CREBBP, CRHR1, CSNK2A1, CSNK2A2, CTBP1, CTNNB1, CXCR2, DRD1, DRD2, EGFR, EP300, FOS, FTO, FUS, GIPC1, GNAI2, GNAQ, GNAS, GTF2B, HDAC2, HMGA2, HNF1A, HNF1B, HNF4A,
HSP90AA1, IGF1R, IQGAP1, JAK1, JAK2, KPNA2, LHB, LHCGR, MEN1, NCOR2, NFKB1, NHERF1, NR2F1, OPRD1, PIK3R1, PLAG1, POU2F1, PPARA, PPP2CA, PRKACA, PTGIR, PTK2, PTPN13, PTPRK, PTPRU,
RELA, RGS18, SMAD1, STAT3, TFAP2A, THRA, TSHB, TSHR, VIPR1
